Organism: Aspergillus nidulans FGSC A4
Source: Gene Ontology annotations
Aspect: molecular function
Evidence codes: IBA biological aspect of ancestor; IEA electronic annotation

Genes annotated directly (4):
- ANIA_01993 (putative aspartate aminotransferase): enables, IBA; IEA
- ANIA_06048 (aspartate aminotransferase): enables, IBA; IEA
- ANIA_08709 (putative aspartate transaminase): enables, IBA; IEA
- ANIA_10766 (uncharacterized protein): enables, IBA

GO term: L-aspartate:2-oxoglutarate transaminase activity
Catalysis of the reaction: L-aspartate + 2-oxoglutarate = oxaloacetate + L-glutamate.
Identifier: GO:0004069
Synonyms: L-aspartate:2-oxoglutarate aminotransferase activity
Parent terms: is a amino acid transaminase activity
